GO term: cis-zeatin O-beta-D-glucosyltransferase activity
Species: Arabidopsis thaliana
Database: Gene Ontology annotations
Description: Catalysis of the reaction: cis-zeatin + UDP-D-glucose = O-beta-D-glucosyl-cis-zeatin + H+ + UDP.
Identifier: GO:0050502
Synonyms: cis-zeatin O-b-D-glucosyltransferase activity
Parent terms: is a UDP-glucosyltransferase activity
Aspect: molecular function
Evidence codes: IDA direct assay

Genes annotated directly (3):
- DOGT1 (don-glucosyltransferase 1): enables, IDA PMID:15342621
- UGT73C1 (UDP-glucosyl transferase 73C1): enables, IDA PMID:15342621
- UGT85A1 (UDP-Glycosyltransferase superfamily protein): enables, IDA PMID:15342621
